Transcription factor: ZNF621 (zinc finger protein 621)
Species: Homo sapiens
Database: ChEA3 tissue library, skin
Content: genes co-expressed with the factor in samples of this tissue

Co-expressed genes (299):
RP11-124L9.2 CCDC125 NAIP NKTR TIGD1 HELB SCAND2P ERVW-1 AGO3 MDM4 GADL1 ZNF445 HERC2P9 UNC80 MPV17L PCDHA4 SMAD2 ZNF670-ZNF695 SCART1 KCNB1 CCDC144BP CTD-2554C21.2 SLC2A5 RP11-252A24.2 SMG1
C12orf76 CYB5R4 ZNF587 WTIP FAM241A AC008072.1 ZBTB37 ZNF506 GALR1 SERPINA10 KYNU RGPD5 OPHN1 ACOT11 SCAF11 ZNF562 AL023806.1 KMT2C GOLGA2P5 TRIM52 LRCH3 PARP15 RP11-848G14.5 FGF13 NOPCHAP1
ZNF207 BIRC6 ELMO1 KLRD1 RP11-9J18.1 NIBAN3 ALG11 POLR2J3 CLN5 TEX9 C4BPB APOL4 MORC4 SLC35E3 DNHD1 MYORG PPIP5K2 BOD1L1 AP000769.1 SPDYE16 SHISA9 THADA HEMK1 ZNF519 MBD5
CFLAR OGT ZNF471 RBM39 SFT2D2 CHD2 WASH5P NF1 PFN1P2 L2HGDH POLR1HASP FTO N4BP2L2 B4GALNT2 TUT4 ZNF780B KIAA1328 SHROOM4 SMG1P1 FNBP4 MCF2L2 OPRD1 POLR2J2 DYNC2H1 UGGT2
ZNF814 ZNF8 ASB3 MON2 SMG1P5 SUCLG2P4 AP000347.2 STAG3L5P STK33 MYSM1 KMT2A CDKL5 PEX26 RPAP2 WDPCP PCDHA10 TCAF2 CCDC30 SREK1 HLA-DQA1 ZNF26 DPY19L3 FAR2P1 MTRFR GOLGA2P11
EYS COA1 USP8 STARD9 IGFL4 OLA1P3 EP400P1 ORC4 PCDHA9 STAG3L3 ZNF37BP ALPK1 VPS13B TRPM3 SMG1P3 TOGARAM2 WHAMMP3 NR2C2 FBXL20 USP34 EML6 DUXAP9 CHST12 KIAA2012 AACSP1
RBM28 RDH16 WHAMMP2 NOTCH2NLA GPATCH2L LRRC37A2 ZNF844 TTC34 POTEH AVL9 VPS13C RNF125 TANC2 RILPL2 TTC14 RP11-484L7.2 BX004987.1 CCDC90B RPS6KA5 HLA-L ABCC9 CPLANE1 WDR27 CCDC57 ZNF493
RPL32P3 SLC60A2 PIK3C3 TTC7B ZNF891 NFX1 GOSR1 HERC2P5 CYP3A5 FAM228B HERC2P8 TMEM192 NPIPB4 DPY19L2P2 TNRC6A SZT2 POTEI NRDE2 NFAT5 MEGF11 DMTF1 CTD-2311M21.2 CLK3 RP11-453N18.1 TMEM161B
RP11-1023L17.1 ANKRD36 ACSM2A SSTR2 DMAC2L ACP6 SRGAP2 RNF115 POU5F2 CACNG8 ACSF3 ZNF280D ODF2L ZNF37A KATNAL2 REL RYR2 CCDC144NL FAR2P4 CTCFL BAGE2 MAPKAPK5 FAM47E RP11-1023L17.2 DCAF16
MED28 ART3 TPTE AKAP8P1 PHYKPL GATAD1 ZNF594 RP13-492C18.2 VMP1 POTEE MYH13 ST8SIA4 ATM DDHD1 NSUN5P1 AGMO DDX17 RP11-307A17.2 HELZ HERC2P3 BAZ2B ZNF442 NBPF5P PNISR DNM1P51
NCOR1 CSPG4P12 INTS6 CTD-2269E23.3 BCAS3 HERC2P4 INO80C ENOSF1 ATXN3 ASH1L AC000374.1 HINFP OR8B2 ZFC3H1 ARID1B RP11-42L13.3 HERC2P2 PPFIBP1 SUCLA2P2 CRACR2A CYSLTR1 SPATA6L AP4S1 OR8B6P SRSF11
SLITRK5 GTF2IP13 SLC5A3 POTEG AC024560.3 OR51M1 MSH5 UBAP1L ACBD7 RP11-335E8.1 EIF3FP1 RP11-98J23.1 MKLN1 RP11-1264N5.1 PCSK7 OR52D1 AC104389.31 EPC1 OR8G2P RP11-299H22.3 OR8D1 OR8D2 MYH4 OR51B6
